GO0007156 homophilic cell adhesion
Homo sapiens, miEAA, miRWalk GO mature

microRNAs (80):
hsa-let-7a-5p, hsa-let-7b-5p, hsa-let-7d-5p, hsa-let-7e-5p, hsa-miR-1-3p, hsa-miR-10a-5p, hsa-miR-10b-5p, hsa-miR-1229-3p, hsa-miR-124-3p, hsa-miR-125a-5p, hsa-miR-125b-5p, hsa-miR-128-3p, hsa-miR-1303, hsa-miR-130b-3p, hsa-miR-130b-5p, hsa-miR-132-3p, hsa-miR-138-5p, hsa-miR-142-3p, hsa-miR-145-5p, hsa-miR-148b-3p, hsa-miR-155-5p, hsa-miR-15a-5p, hsa-miR-15b-5p, hsa-miR-16-5p, hsa-miR-17-3p,
hsa-miR-181a-5p, hsa-miR-183-5p, hsa-miR-186-5p, hsa-miR-18a-3p, hsa-miR-192-5p, hsa-miR-193b-3p, hsa-miR-194-5p, hsa-miR-19b-3p, hsa-miR-200a-3p, hsa-miR-204-5p, hsa-miR-211-5p, hsa-miR-215-5p, hsa-miR-217-5p, hsa-miR-222-3p, hsa-miR-24-3p, hsa-miR-25-3p, hsa-miR-26b-5p, hsa-miR-27b-5p, hsa-miR-296-3p, hsa-miR-29a-3p, hsa-miR-29c-3p, hsa-miR-30a-3p, hsa-miR-30a-5p, hsa-miR-30c-5p, hsa-miR-30e-3p,
hsa-miR-31-5p, hsa-miR-32-5p, hsa-miR-320a-3p, hsa-miR-320c, hsa-miR-324-5p, hsa-miR-331-3p, hsa-miR-335-5p, hsa-miR-33a-5p, hsa-miR-342-5p, hsa-miR-375-3p, hsa-miR-3928-3p, hsa-miR-421, hsa-miR-423-3p, hsa-miR-423-5p, hsa-miR-455-3p, hsa-miR-484, hsa-miR-542-5p, hsa-miR-548b-3p, hsa-miR-615-3p, hsa-miR-661, hsa-miR-7-5p, hsa-miR-744-3p, hsa-miR-769-5p, hsa-miR-877-3p, hsa-miR-9-3p,
hsa-miR-9-5p, hsa-miR-92a-3p, hsa-miR-92b-3p, hsa-miR-93-5p, hsa-miR-96-5p
